GO0045910 negative regulation of dna recombination
Homo sapiens, miEAA, miRWalk GO mature

microRNAs (22):
hsa-miR-1-3p, hsa-miR-101-3p, hsa-miR-106b-5p, hsa-miR-155-5p, hsa-miR-15a-5p, hsa-miR-16-5p, hsa-miR-183-5p, hsa-miR-192-5p, hsa-miR-193b-3p, hsa-miR-196b-5p, hsa-miR-21-5p, hsa-miR-215-5p, hsa-miR-23b-3p, hsa-miR-26a-5p, hsa-miR-324-3p, hsa-miR-324-5p, hsa-miR-326, hsa-miR-345-5p, hsa-miR-484, hsa-miR-615-3p, hsa-miR-877-3p, hsa-miR-92b-3p
